Gene set: Small GTPase superfamily, ARF/SAR type
Species: Homo sapiens
Database: Harmonizome dataset InterPro Predicted Protein Domain Annotations
Link: https://www.ebi.ac.uk/interpro/entry/IPR006689
Set type: protein domain
Association: protein-protein domain associations by sequence similarity to domain signatures
Measurement: association by computational motif search

Genes (30):
- ARL4C (ARF like GTPase 4C)
- ARL5B (ARF like GTPase 5B)
- ARL6 (ARF like GTPase 6)
- ARL11 (ARF like GTPase 11)
- ARF4 (ARF GTPase 4)
- ARL15 (ARF like GTPase 15)
- ARL14 (ARF like GTPase 14)
- ARF6 (ARF GTPase 6)
- ARL4D (ARF like GTPase 4D)
- ARL8A (ARF like GTPase 8A)
- ARL17B (ARF like GTPase 17B)
- TRIM23 (tripartite motif containing 23)
- ARL1 (ARF like GTPase 1)
- ARL13B (ARF like GTPase 13B)
- ARFRP1 (ARF related protein 1)
- ARL13A (ARF like GTPase 13A)
- ARL9 (ARF like GTPase 9)
- SAR1A (secretion associated Ras related GTPase 1A)
- ARL10 (ARF like GTPase 10)
- SAR1B (secretion associated Ras related GTPase 1B)
- ARF1 (ARF GTPase 1)
- ARL4A (ARF like GTPase 4A)
- ARL8B (ARF like GTPase 8B)
- ARL16 (ARF like GTPase 16)
- ARF5 (ARF GTPase 5)
- ARL5A (ARF like GTPase 5A)
- ARF3 (ARF GTPase 3)
- ARL3 (ARF like GTPase 3)
- ARL5C (ARF like GTPase 5C)
- ARL2 (ARF like GTPase 2)
